# Singlet-2 iModulon

Organism: Pseudomonas aeruginosa PAO1
Source: iModulonDB, dataset precise411
Method: independent component analysis of an RNA expression compendium
Expression variance explained: 0.12%

Member genes:
- kdpF (PA1632): potassium-transporting ATPase subunit F

Category: Singlet
